# congenital muscular dystrophy-dystroglycanopathy type A14

Organism: Xenopus laevis
Source: Alliance of Genome Resources disease annotations
Evidence codes: IEA electronic annotation

A congenital muscular dystrophy-dystroglycanopathy type A that has material basis in homozygous or compound heterozygous mutation in in GMPPB on 3p21.31.

Associated genes (2):
- gmppb.S (GDP-mannose pyrophosphorylase B S homeolog): implicated via orthology, IEA based on GMPPB (Hsa)
- gmppb.L (GDP-mannose pyrophosphorylase B L homeolog): implicated via orthology, IEA based on GMPPB (Hsa)

Identifier: DOID:0111233
Synonyms: congenital muscular dystrophy-dystroglycanopathy A14; congenital muscular dystrophy-dystroglycanopathy with brain and eye anomalies type A14; MDDGA14; muscular dystrophy-dystroglycanopathy (congenital with brain and eye anomalies), Type A, 14; Walker-Warburg syndrome or muscle-eye-brain disease, GMPPB-related
Parent terms: is a congenital muscular dystrophy-dystroglycanopathy type A
